Organism: Dictyostelium discoideum
Source: Gene Ontology annotations
Aspect: biological process
Evidence codes: IBA biological aspect of ancestor

Genes annotated directly (3):
- rgaA (IQGAP-related protein): involved in, IBA
- DDB_G0289033 (growth-arrest-specific protein 2 domain-containing protein): involved in, IBA
- gapA (IQGAP-related protein): involved in, IBA

GO term: mitotic actomyosin contractile ring assembly actin filament organization
Any actin filament organization that is involved in mitotic actomyosin contractile ring assembly.
Identifier: GO:1903479
Synonyms: actin filament organisation involved in contractile ring assembly involved in mitotic cytokinesis; actin filament organisation involved in mitotic actomyosin contractile ring assembly; actin filament organization involved in mitotic actomyosin contractile ring assembly
Parent terms: is a mitotic cell cycle process; is a actomyosin contractile ring assembly actin filament organization; part of mitotic actomyosin contractile ring assembly
